# positive regulation of lateral attachment of mitotic spindle microtubules to kinetochore

Organism: Mus musculus
Source: Gene Ontology annotations
Aspect: biological process
Evidence codes: IEA electronic annotation; ISO sequence orthology

Any process that activates or increases the frequency, rate or extent of lateral attachment of mitotic spindle microtubules to kinetochore.

Genes annotated directly (1):
- Aurkb (aurora kinase B): involved in, IEA; ISO

Identifier: GO:1905116
Synonyms: up regulation of lateral attachment of mitotic spindle microtubules to kinetochore; up-regulation of lateral attachment of mitotic spindle microtubules to kinetochore; upregulation of lateral attachment of mitotic spindle microtubules to kinetochore
Parent terms: is a positive regulation of attachment of mitotic spindle microtubules to kinetochore; is a regulation of lateral attachment of mitotic spindle microtubules to kinetochore
Regulates: positively regulates lateral attachment of mitotic spindle microtubules to kinetochore
